abnormal vein morphology
Mus musculus (genes given as human orthologs), Harmonizome dataset MPO Gene-Phenotype Associations

any structural anomaly of the blood vessels that carry blood towards the heart (Mammalian Phenotype Ontology, MP_0002725)

Link: http://www.informatics.jax.org/searches/Phat.cgi?id=MP:0002725
Set type: phenotype
Association: gene-phenotype associations from phenotyping studies of knockout mice
Measurement: association by various assays depending on phenotype

Genes (88):
- ODAD2 (outer dynein arm docking complex subunit 2)
- CDH5 (cadherin 5)
- VEGFA (vascular endothelial growth factor A)
- ADM (adrenomedullin)
- UBE4B (ubiquitination factor E4B)
- AHR (aryl hydrocarbon receptor)
- SHC1 (SHC adaptor protein 1)
- PIP5K1C (phosphatidylinositol-4-phosphate 5-kinase type 1 gamma)
- PIK3CA (phosphatidylinositol-4,5-bisphosphate 3-kinase catalytic subunit alpha)
- ACVRL1 (activin A receptor like type 1)
- FGF10 (fibroblast growth factor 10)
- WNK1 (WNK lysine deficient protein kinase 1)
- FURIN (furin, paired basic amino acid cleaving enzyme)
- CBS (cystathionine beta-synthase)
- ANGPTL4 (angiopoietin like 4)
- GJA1 (gap junction protein alpha 1)
- CCN3 (cellular communication network factor 3)
- SEMA3D (semaphorin 3D)
- HMOX2 (heme oxygenase 2)
- PAM (peptidylglycine alpha-amidating monooxygenase)
- WASF2 (WASP family member 2)
- IFT27 (intraflagellar transport 27)
- FOXC1 (forkhead box C1)
- ANKS6 (ankyrin repeat and sterile alpha motif domain containing 6)
- CEP290 (centrosomal protein 290)
- TGFB3 (transforming growth factor beta 3)
- HDAC7 (histone deacetylase 7)
- SHH (sonic hedgehog signaling molecule)
- NR2F2 (nuclear receptor subfamily 2 group F member 2)
- GDF1 (growth differentiation factor 1)
- PDGFRB (platelet derived growth factor receptor beta)
- MYO18B (myosin XVIIIB)
- FOXN1 (forkhead box N1)
- FOXM1 (forkhead box M1)
- ELP1 (elongator acetyltransferase complex subunit 1)
- PLG (plasminogen)
- TBC1D32 (TBC1 domain family member 32)
- FUZ (fuzzy planar cell polarity protein)
- DYNC2H1 (dynein cytoplasmic 2 heavy chain 1)
- PAX3 (paired box 3)
- DNAAF4 (dynein axonemal assembly factor 4)
- PIKFYVE (phosphoinositide kinase, FYVE-type zinc finger containing)
- NTF3 (neurotrophin 3)
- ZIC3 (Zic family zinc finger 3)
- MYCN (MYCN proto-oncogene, bHLH transcription factor)
- CCDC39 (coiled-coil domain 39 molecular ruler complex subunit)
- AIP (AHR interacting HSP90 co-chaperone)
- PKD2 (polycystin 2, transient receptor potential cation channel)
- SERPINC1 (serpin family C member 1)
- TAL1 (TAL bHLH transcription factor 1, erythroid differentiation factor)
- FGFR2 (fibroblast growth factor receptor 2)
- DRC1 (dynein regulatory complex subunit 1)
- DNAI1 (dynein axonemal intermediate chain 1)
- LEFTY2 (left-right determination factor 2)
- MGP (matrix Gla protein)
- TBX3 (T-box transcription factor 3)
- CFC1 (cryptic, EGF-CFC family member 1)
- LEFTY1 (left-right determination factor 1)
- OSR1 (odd-skipped related transcription factor 1)
- RBPJ (recombination signal binding protein for immunoglobulin kappa J region)
- CCM2 (CCM2 scaffold protein)
- DLL4 (delta like canonical Notch ligand 4)
- HSPG2 (heparan sulfate proteoglycan 2)
- IFT74 (intraflagellar transport 74)
- TLL1 (tolloid like 1)
- ARNT (aryl hydrocarbon receptor nuclear translocator)
- BRAF (B-Raf proto-oncogene, serine/threonine kinase)
- EFNB2 (ephrin B2)
- TBX18 (T-box transcription factor 18)
- EPHA3 (EPH receptor A3)
- PITX2 (paired like homeodomain 2)
- PLXND1 (plexin D1)
- DNAAF3 (dynein axonemal assembly factor 3)
- INVS (inversin)
- MED1 (mediator complex subunit 1)
- CXADR (CXADR cell adhesion molecule)
- NF1 (neurofibromin 1)
- HOXA3 (homeobox A3)
- GLI3 (GLI family zinc finger 3)
- FLT4 (fms related receptor tyrosine kinase 4)
- NTRK3 (neurotrophic receptor tyrosine kinase 3)
- DNAH11 (dynein axonemal heavy chain 11)
- CITED2 (Cbp/p300 interacting transactivator with ED-rich tail 2)
- EPHB4 (EPH receptor B4)
- DNAH5 (dynein axonemal heavy chain 5)
- PTPRB (protein tyrosine phosphatase receptor type B)
- NPRL3 (NPR3 like, GATOR1 complex subunit)
- DAW1 (dynein assembly factor with WD repeats 1)
